Organism: Bos taurus
Source: Gene Ontology annotations
Aspect: molecular function
Evidence codes: IBA biological aspect of ancestor; IEA electronic annotation; ISS sequence or structural similarity

Genes annotated directly (5):
- BRCA1 (BRCA1 DNA repair associated): enables, IEA; ISS
- DHX9 (DExH-box helicase 9): enables, IEA; ISS
- TCERG1 (transcription elongation regulator 1): enables, IEA; IBA
- PABPN1 (poly(A) binding protein nuclear 1): enables, ISS; IEA
- ZFP36 (ZFP36 ring finger protein): enables, IEA; ISS

Genes annotated directly: enables, IEA (6):
CCNT1, CCNT2, NEDD4, PPIB, RRN3, TCERG1L

Further genes annotated to more specific terms (41):
- AGO2 (argonaute RISC catalytic component 2)
- AR (androgen receptor)
- CDC73 (cell division cycle 73)
- CTDP1 (CTD phosphatase subunit 1)
- CTR9
- ELOF1 (elongation factor 1)
- ERBB2 (erb-b2 receptor tyrosine kinase 2)
- ERCC1 (ERCC excision repair 1, endonuclease non-catalytic subunit)
- ERCC4 (ERCC excision repair 4, endonuclease catalytic subunit)
- ESR1 (estrogen receptor 1)
- FOXF2 (forkhead box F2)
- GTF2A1 (general transcription factor IIA subunit 1)
- GTF2A2 (general transcription factor IIA subunit 2)
- GTF2B (general transcription factor IIB)
- GTF2E2 (general transcription factor IIE subunit 2)
- GTF2F1 (general transcription factor IIF subunit 1)
- MAF1
- NOP58 (NOP58 ribonucleoprotein)
- PAF1
- PCF11 (PCF11 cleavage and polyadenylation factor subunit)
- PCIF1 (phosphorylated CTD interacting factor 1)
- POLR2M
- RECQL5 (RecQ like helicase 5)
- RPAP2
- RPRD1A (regulation of nuclear pre-mRNA domain containing 1A)
- RPRD1B (regulation of nuclear pre-mRNA domain containing 1B)
- RPRD2 (regulation of nuclear pre-mRNA domain containing 2)
- RTRAF (RNA transcription, translation and transport factor)
- RUVBL1 (RuvB like AAA ATPase 1)
- RUVBL2 (RuvB like AAA ATPase 2)
- SCAF1 (SR-related CTD associated factor 1)
- SCAF4 (SR-related CTD associated factor 4)
- SCAF8 (SR-related CTD associated factor 8)
- SMYD2 (SET and MYND domain containing 2)
- SUPT4H1 (SPT4 homolog, DSIF elongation factor subunit)
- TAF7 (TATA-box binding protein associated factor 7)
- URI1 (URI1 prefoldin like chaperone)
- UVSSA (UV stimulated scaffold protein A)
- WAC (WW domain containing adaptor with coiled-coil)
- WDR43 (WD repeat domain 43)
- ZNF326 (zinc finger protein 326)

GO term: RNA polymerase binding
Binding to an RNA polymerase molecule or complex.
Identifier: GO:0070063
Parent terms: is a enzyme binding
Child terms with annotated genes: RNA polymerase core enzyme binding (42)
